# Ductal cell, Undefined

Organism: Mus musculus
Source: CellMarker 2.0
Tissue: Undefined
Condition: normal

Marker genes (1):
- Ascl3 (achaete-scute family bHLH transcription factor 3): experiment (PMID 35417692)

Cell Ontology: CL:1001225
Papers: A mesenchymal to epithelial switch in Fgf10 expression specifies an evolutionary-conserved population of ionocytes in salivary glands. Cell reports 2022 (PMID 35417692)
